PD218688
Homo sapiens, Probes & Drugs

Targets (8):
- GRIN1 (glutamate ionotropic receptor NMDA type subunit 1): cellular pActivity 4.3
- GRIN2A (glutamate ionotropic receptor NMDA type subunit 2A): cellular pActivity 4.3
- GRIN2B (glutamate ionotropic receptor NMDA type subunit 2B): cellular pActivity 4.3
- GRIN2C (glutamate ionotropic receptor NMDA type subunit 2C): cellular pActivity 4.3
- GRIN2D (glutamate ionotropic receptor NMDA type subunit 2D): cellular pActivity 4.3
- GRIN3A (glutamate ionotropic receptor NMDA type subunit 3A): cellular pActivity 4.3
- GRIN3B (glutamate ionotropic receptor NMDA type subunit 3B): cellular pActivity 4.3
- M: biochemical pActivity 4.76
